Organism: Mus musculus
Source: Gene Ontology annotations
Aspect: molecular function
Evidence codes: IBA biological aspect of ancestor; IEA electronic annotation; ISO sequence orthology

Genes annotated directly (4):
- Brd4 (bromodomain containing 4): enables, ISO
- Hexim1 (hexamethylene bis-acetamide inducible 1): enables, IEA; ISO
- Jmjd6 (jumonji domain containing 6): enables, IBA; IEA; ISO
- Taf7 (TATA-box binding protein associated factor 7): enables, IEA; ISO

GO term: P-TEFb complex binding
Binding to a P-TEFb complex.
Identifier: GO:0106140
Parent terms: is a protein-containing complex binding
